Organism: Homo sapiens
Source: Enrichr library Orphanet Augmented 2021
Set type: genes associated with a disease
Resource: http://www.orphadata.org/

Genes (102):
ARHGEF1, DGKQ, ZC3H3, ZBTB48, FBXL6, CCDC97, PCNX3, NADK, RABEP2, TRAPPC14, RELA, ABHD16B, FASTK, STK11IP, TYK2, RNPEPL1, SHARPIN, FAAP100, FBRS, RNF31, TP53I13, E2F4, SIRT6, SLC75A1, ARFGAP1,
E4F1, PPP1R12C, OGFR, PARP10, SBNO2, MAN2B1, RPS6KA4, DNM2, SLC38A10, CAPN15, MOGS, ARHGDIA, PGAP6, PNPLA6, BRAT1, GRK2, CTDSP1, STX10, TMEM259, VPS16, RHOT2, PRKD2, TSC22D4, CSK, HDAC10,
ADCK5, HGS, NDOR1, EML3, CLASRP, CCDC22, STARD3, MAP3K11, ZNF865, ARRDC1, ATG2A, TBC1D10A, TRABD, SCYL1, CSNK1G2, INTS15, GNB2, ATP13A1, ARAP1, LIME1, HELZ2, TRPC4AP, CXXC1, ZBTB17, PRR14,
ZFTRAF1, MED15, MIIP, GMEB2, ZGPAT, GLI4, CCDC61, TCIRG1, SELENOO, SIPA1, MUS81, PPP6R1, GAK, UNC93B1, WDR81, ZNF524, LRCH4, PGLS, ARSA, FBXW5, SHKBP1, TEPSIN, DCAF15, RBCK1, LMF2,
MED25, RABGGTA

Set: Autoinflammatory syndrome with pyogenic bacterial infection and amylopectinosis ORPHA:329173
